# regulation of eating behavior

Organism: Gallus gallus
Source: Gene Ontology annotations
Aspect: biological process
Evidence codes: IEA electronic annotation

Any process that modulates the frequency, rate or extent of eating behavior.

Genes annotated directly (1):
- GNAI1 (G protein subunit alpha i1): involved in, IEA

Further genes annotated to more specific terms (1):
NPY2R

Identifier: GO:1903998
Synonyms: regulation of eating behaviour
Parent terms: is a regulation of feeding behavior
Regulates: regulates eating behavior
Child terms with annotated genes: negative regulation of eating behavior (1)
